Organism: Homo sapiens
Source: miEAA, NPInter mature

microRNAs (28):
hsa-miR-373-3p, hsa-miR-23c, hsa-miR-548m, hsa-miR-489-3p, hsa-miR-320d, hsa-miR-224-5p, hsa-miR-495-3p, hsa-miR-1276, hsa-miR-23b-3p, hsa-miR-369-3p, hsa-miR-583, hsa-miR-642a-5p, hsa-miR-23a-3p, hsa-miR-3184-5p, hsa-miR-186-3p, hsa-miR-616-3p, hsa-miR-199b-5p, hsa-miR-185-3p, hsa-miR-9-3p, hsa-miR-138-2-3p, hsa-miR-758-3p, hsa-miR-320c, hsa-miR-944, hsa-miR-320a-3p, hsa-miR-4311,
hsa-miR-423-3p, hsa-miR-320b, hsa-miR-199a-5p

microRNA set: MRPS5
